# drinking

Organism: Homo sapiens
Source: Harmonizome dataset GeneRIF Biological Term Annotations
Set type: biological term
Association: gene-biological term associations from literature-supported statements describing functions of genes
Measurement: association by literature curation

Genes (76):
- ACE2 (angiotensin converting enzyme 2)
- ADH1B (alcohol dehydrogenase 1B (class I), beta polypeptide)
- ADH1C (alcohol dehydrogenase 1C (class I), gamma polypeptide)
- ADH6 (alcohol dehydrogenase 6 (class V))
- AGER (advanced glycosylation end-product specific receptor)
- AGT (angiotensinogen)
- AKR1C2 (aldo-keto reductase family 1 member C2)
- ALDH1A1 (aldehyde dehydrogenase 1 family member A1)
- ALDH1A2 (aldehyde dehydrogenase 1 family member A2)
- ALDH2 (aldehyde dehydrogenase 2 family member)
- ANKK1 (ankyrin repeat and kinase domain containing 1)
- ANKRD7 (ankyrin repeat domain 7)
- APLN (apelin)
- APOC1 (apolipoprotein C1)
- APOE (apolipoprotein E)
- APP (amyloid beta precursor protein)
- AR (androgen receptor)
- AS3MT (arsenite methyltransferase)
- AUTS2 (activator of transcription and developmental regulator AUTS2)
- BDNF (brain derived neurotrophic factor)
- BST1 (bone marrow stromal cell antigen 1)
- CDH1 (cadherin 1)
- CHRNA4 (cholinergic receptor nicotinic alpha 4 subunit)
- COMT (catechol-O-methyltransferase)
- CRHR1 (corticotropin releasing hormone receptor 1)
- CXCL8 (C-X-C motif chemokine ligand 8)
- CYP11B2 (cytochrome P450 family 11 subfamily B member 2)
- CYP1A1 (cytochrome P450 family 1 subfamily A member 1)
- CYP1A2 (cytochrome P450 family 1 subfamily A member 2)
- CYP2D6 (cytochrome P450 family 2 subfamily D member 6 (gene/pseudogene))
- CYP2E1 (cytochrome P450 family 2 subfamily E member 1)
- CYTL1 (cytokine like 1)
- DRD2 (dopamine receptor D2)
- DRD4 (dopamine receptor D4)
- ERBB2 (erb-b2 receptor tyrosine kinase 2)
- ERCC1 (ERCC excision repair 1, endonuclease non-catalytic subunit)
- FGD4 (FYVE, RhoGEF and PH domain containing 4)
- GABRA2 (gamma-aminobutyric acid type A receptor subunit alpha2)
- GABRG1 (gamma-aminobutyric acid type A receptor subunit gamma1)
- GATA4 (GATA binding protein 4)
- GNAS (GNAS complex locus)
- GPT (glutamic--pyruvic transaminase)
- GRIN2B (glutamate ionotropic receptor NMDA type subunit 2B)
- GSTM1 (glutathione S-transferase mu 1)
- GSTT1 (glutathione S-transferase theta 1)
- HFE (homeostatic iron regulator)
- HTR3A (5-hydroxytryptamine receptor 3A)
- HTR3B (5-hydroxytryptamine receptor 3B)
- IL17A (interleukin 17A)
- IL17F (interleukin 17F)
- JUN (Jun proto-oncogene, AP-1 transcription factor subunit)
- KCNJ6 (potassium inwardly rectifying channel subfamily J member 6)
- KLRK1 (killer cell lectin like receptor K1)
- LPA (lipoprotein(a))
- LTBP1 (latent transforming growth factor beta binding protein 1)
- MAOA (monoamine oxidase A)
- MKI67 (marker of proliferation Ki-67)
- MTHFR (methylenetetrahydrofolate reductase)
- NAT2 (N-acetyltransferase 2)
- NPPB (natriuretic peptide B)
- NQO1 (NAD(P)H quinone dehydrogenase 1)
- NRCAM (neuronal cell adhesion molecule)
- OPRM1 (opioid receptor mu 1)
- PAK4 (p21 (RAC1) activated kinase 4)
- PDYN (prodynorphin)
- PER2 (period circadian regulator 2)
- PON1 (paraoxonase 1)
- PPARA (peroxisome proliferator activated receptor alpha)
- PTGS2 (prostaglandin-endoperoxide synthase 2)
- REN (renin)
- SERPINF1 (serpin family F member 1)
- SLC6A3 (solute carrier family 6 member 3)
- SLC6A4 (solute carrier family 6 member 4)
- TF (transferrin)
- TP53 (tumor protein p53)
- XRCC1 (X-ray repair cross complementing 1)
